GO term: forebrain generation of neurons
Species: Mus musculus
Database: Gene Ontology annotations
Description: The process in which nerve cells are generated in the forebrain. This includes the production of neuroblasts from and their differentiation into neurons.
Identifier: GO:0021872
Synonyms: generation of neurons in forebrain
Parent terms: is a generation of neurons; part of forebrain development
Child terms with annotated genes: forebrain radial glial cell differentiation (9); forebrain neuroblast division (5); forebrain neuron differentiation (79)
Aspect: biological process
Evidence codes: IMP mutant phenotype

Genes annotated directly (2):
- Nr2e1 (nuclear receptor subfamily 2, group E, member 1): acts upstream of or within, IMP PMID:9394001
- Lrp6 (low density lipoprotein receptor-related protein 6): acts upstream of or within, IMP PMID:14715945

Further genes annotated to more specific terms (89):
- Adat2 (adenosine deaminase, tRNA-specific 2)
- Adat3 (adenosine deaminase, tRNA-specific 3)
- Arx (aristaless related homeobox)
- Ascl1 (achaete-scute family bHLH transcription factor 1)
- Aspm (abnormal spindle microtubule assembly)
- Atg7 (autophagy related 7)
- Atp7a (ATPase, copper transporting, alpha polypeptide)
- Bcl11b (B cell leukemia/lymphoma 11B)
- Bloc1s2 (biogenesis of lysosomal organelles complex-1, subunit 2)
- Bmp2 (bone morphogenetic protein 2)
- Caps2 (calcyphosphine 2)
- Celf1 (CUGBP, Elav-like family member 1)
- Chd5 (chromodomain helicase DNA binding protein 5)
- Cntn2 (contactin 2)
- Csf1r (colony stimulating factor 1 receptor)
- D16Ertd472e (DNA segment, Chr 16, ERATO Doi 472, expressed)
- Dclk2 (doublecortin-like kinase 2)
- Dct (dopachrome tautomerase)
- Dcx (doublecortin)
- Disc1 (disrupted in schizophrenia 1)
- Dlx1 (distal-less homeobox 1)
- Dlx2 (distal-less homeobox 2)
- Drd1 (dopamine receptor D1)
- Drd2 (dopamine receptor D2)
- Elavl4 (ELAV like RNA binding protein 4)
- Emx1 (empty spiracles homeobox 1)
- Eomes (eomesodermin)
- Fezf2 (Fez family zinc finger 2)
- Fgf2 (fibroblast growth factor 2)
- Fgf8 (fibroblast growth factor 8)
- Fgfr1 (fibroblast growth factor receptor 1)
- Fgfr2 (fibroblast growth factor receptor 2)
- Foxg1 (forkhead box G1)
- Gata2 (GATA binding protein 2)
- Gbx2 (gastrulation brain homeobox 2)
- Gdpd5 (glycerophosphodiester phosphodiesterase domain containing 5)
- Gli3 (GLI-Kruppel family member GLI3)
- Gnaq (guanine nucleotide binding protein, alpha q polypeptide)
- Hes1 (hes family bHLH transcription factor 1)
- Hes5 (hes family bHLH transcription factor 5)
- Hprt1 (hypoxanthine phosphoribosyltransferase 1)
- Id4 (inhibitor of DNA binding 4)
- Inhba (inhibin beta-A)
- Kcnq2 (potassium voltage-gated channel, subfamily Q, member 2)
- Lef1 (lymphoid enhancer binding factor 1)
- Lhx5 (LIM homeobox protein 5)
- Lhx6 (LIM homeobox protein 6)
- Lhx8 (LIM homeobox protein 8)
- Lypd6 (LY6/PLAUR domain containing 6)
- Mettl14 (methyltransferase 14, N6-adenosine-methyltransferase subunit)
- Mettl3 (methyltransferase 3, N6-adenosine-methyltransferase complex catalytic subunit)
- Ndnf (neuron-derived neurotrophic factor)
- Nfix (nuclear factor I/X)
- Nhlh2 (nescient helix loop helix 2)
- Nkx2-1 (NK2 homeobox 1)
- Nrp1 (neuropilin 1)
- Nrp2 (neuropilin 2)
- Ogdh (oxoglutarate (alpha-ketoglutarate) dehydrogenase (lipoamide))
- Ophn1 (oligophrenin 1)
- Otp (orthopedia homeobox)
- Pafah1b1 (platelet-activating factor acetylhydrolase, isoform 1b, subunit 1)
- Pax6 (paired box 6)
- Pex5 (peroxisomal biogenesis factor 5)
- Plxna1 (plexin A1)
- Plxna3 (plexin A3)
- Pou3f4 (POU domain, class 3, transcription factor 4)
- Psen1 (presenilin 1)
- Rac1 (Rac family small GTPase 1)
- Rac3 (Rac family small GTPase 3)
- Rapgef2 (Rap guanine nucleotide exchange factor (GEF) 2)
- Rhoa (ras homolog family member A)
- Scyl2 (SCY1-like 2 (S. cerevisiae))
- Sema3a (sema domain, immunoglobulin domain (Ig), short basic domain, secreted, (semaphorin) 3A)
- Sema3e (sema domain, immunoglobulin domain (Ig), short basic domain, secreted, (semaphorin) 3E)
- Shank3 (SH3 and multiple ankyrin repeat domains 3)
- Sin3a (SIN3 transcription regulator family member A)
- Slc4a10 (solute carrier family 4, sodium bicarbonate cotransporter-like, member 10)
- Sox1 (SRY (sex determining region Y)-box 1)
- Sox2 (SRY (sex determining region Y)-box 2)
- Tbr1 (T-box brain transcription factor 1)
- Tfap2a (transcription factor AP-2, alpha)
- Tfap2c (transcription factor AP-2, gamma)
- Tox (thymocyte selection-associated high mobility group box)
- Ubb (ubiquitin B)
- Uqcrq (ubiquinol-cytochrome c reductase, complex III subunit VII)
- Wnt4 (WNT family member 4)
- Zfp335 (zinc finger protein 335)
- Zmiz1 (zinc finger, MIZ-type containing 1)
- Zswim6 (zinc finger SWIM-type containing 6)
